Organism: Homo sapiens
Source: ChEA3 tissue library, circulatory
Content: genes co-expressed with the factor in samples of this tissue

Co-expressed genes (300):
TRAJ31, TRAJ10, C11orf65, TRAJ3, TRAJ9, TRAJ37, TXK, IKZF1, IPCEF1, TRAJ6, TRAJ48, TRAJ29, CAMK4, CD3E, TRAJ23, TRAJ41, TRAJ27, TRAJ42, DENND2D, RP11-317B3.2, RBBP8P1, TRAJ7, CTD-2193P3.1, FYB1, ARG1,
RP13-93L13.1, SORL1, ATP5MC2P3, RASGRP2, SELL, BTLA, TRAV17, TRAJ11, PZP, GVINP1, TRAJ36, TRAJ8, TCF7, TRAJ55, TRAJ21, TRAJ17, TRBJ1-5, MGAM2, ATM, FKBP5, TRBV23-1, TIMD4, VNN2, FNDC9, RP11-995C19.2,
RP11-564A8.8, TRAJ43, FCGR3B, RP11-558F24.2, TRAJ16, CCNG1P1, IKZF2, RP11-271K11.5, TRAJ51, TRBJ1-6, TRAJ25, STAB2, NLRP6, GPA33, TRAJ52, GOLGA5P1, PARVG, SIRPG, SPIC, MROH9, TRAJ20, RP11-241M13.2, RP5-1092L12.2, TRAJ28, TRAV12-1,
TRAJ46, DEFA1B, TRAJ2, TRAJ40, PZP2P, TRAJ30, TRAV27, SMCHD1, SCML4, RDM1, CSF3R, RP11-327P2.7, APOBR, BTNL9, TRAJ38, TRABD2A, IGHVIII-2-1, AC010086.1, ZNF831, OR10G2, LRRC37A2, RNF138P1, KBTBD11, TRAJ33, PNISR,
TRBV12-1, NKTR, FCRL1, CTHRC1P1, CXCR2P1, TMC8, TBC1D10C, PDSS1P1, TRAJ44, GLT1D1, TLDC2, RP11-182I10.1, HSPE1P11, GNAT3, HNRNPA1P76, CTB-133G6.1, GPR160, SUPT4H1P2, TRAJ1, TRBV6-8, SLC11A1, LRRC37A3, RBL2, RP11-798G7.4, DAPP1,
TXNIP, MS4A4E, TRBV6-6, STK4, ITK, FLT3, RP5-1049G16.4, GPR18, FDCSP, AQP7P5, TRBJ1-4, ETS1, KANSL1, LY9, MPO, IL16, TRBJ1-3, MRPS17P5, RP11-182I10.2, CNR1, TRAJ24, SCN4A, FAM185BP, TRAJ13, JAK3,
TRBV16, RP4-673D20.5, IKZF3, RP3-509L4.3, CCL21, C11orf21, SHOC1, ARL17B, TRAJ18, TRBV7-5, LIFR, BCAS2P2, STK17B, FMN1, CCDC88B, RESF1, TRAJ19, FOXO3, TRBV7-6, DOCK8, SNX20, SNRPGP18, TRBV19, OXNAD1, RP11-225N10.3,
MAK, RP1-151B14.9, GPR174, ATOSA, ZNF90P1, FCMR, B3GALNT1P1, YES1P1, KDM7A, RP11-236F9.2, ZBTB25, LRRC37BP1, TRAF3IP3, USP15, MYO3A, CD163, CD200R1, DMTF1, MPV17L, IL1R2, N4BP2L1, IL7R, ACAP1, OGT, RP11-705C15.2,
NCKAP1L, RGS18, MYB, CXCL13, TRBJ1-1, N4BP2L2, LRRN2, RP3-340B19.5, LRRC37B, DPEP2, P2RY13, ADAM28, HELB, PHC3, NPIPB5, TRBV5-6, KCTD9P1, OR5H6, BCL2, AQP7, AP000769.1, CD84, GLUL, IGFL2, SLA,
RP11-437B10.1, GPR34, IRAG2, FGD2, RP11-22B10.3, AC073052.1, SLED1, TRAJ39, SELENOP, CELF2, ADH1B, ZFAND5, SLC26A7, CD226, SIGLEC1, FP325317.1, CCNL2P1, WAS, C5orf58, GPRIN3, RP11-497H16.7, RBM39, CLEC4E, KATNBL1P1, TNFSF11,
SIGLEC10, LYST, PEBP1P3, RAPGEF6, SLC68A2P, PTPRC, DEFA1, RSRP1, ZNF207, NPL, SMG1P1, RP11-677N16.1, RCAN3, SH3GL1P1, RP11-428G5.4, SERINC5, TRGJP2, AC022819.1, ZPBP2, IRAK3, PIK3IP1, SMG1, TRBV15, RP11-231N9.1, NPIPB9,
MACROH2A1, CD28, NIPBL, RP11-848G14.5, ROCK1, DDX17, ARL17A, RP11-1008M1.1, FAM117B, METTL21AP1, NLRC3, DLEU1, PKHD1, BRWD1, CR1, RP1-168P16.3, ZBTB44, RP11-52I18.1, IL10RA, RP11-386I23.1, PARP8, TRBJ1-2, RPL18P10, ADAMDEC1, TRAJ12

Transcription factor: LEF1 (lymphoid enhancer binding factor 1)
